Organism: Homo sapiens
Source: Orphanet rare diseases and associated genes

Associated genes (1):
- HBB (hemoglobin subunit beta): disease-causing germline mutation(s), PMID:21886666

Disease: Unstable beta globin chain variant disease
Dominant beta-thalassemia is a form of beta-thalassemia resulting in moderate to severe anemia.
Identifier: ORPHA:231226
Parent terms: is a Beta-thalassemia and related disorders
